Magnesium
Homo sapiens, Harmonizome dataset HMDB Metabolites of Enzymes

Link: http://www.hmdb.ca/metabolites/HMDB00547
Set type: metabolite
Association: protein-metabolite associations by manual literature curation
Measurement: association by literature curation

Genes (463):
MARK2, BPNT2, RHOA, MIPEP, GRIN3B, ATP1B3, NMNAT2, ENTPD3, CLCNKB, RFK, ITGB7, PPM1D, GRIN2A, CEPT1, NME6, HACL1, PFKP, RECQL, TTL, ADCY1, GEN1, CDC42BPG, ME3, FAH, NUDT3,
PPM1F, MAPK12, MAST3, NUDT7, ADCY8, NUDT12, PDP1, ATP2A3, TSSK6, NUDT5, AGK, RHOV, NUDT19, ADSS2, DAPK1, CILK1, NME3, PPM1L, NT5C1A, ACSM1, TGFBR1, BRSK1, EYA1, HAS1, PRKACB,
CDK15, MAPK1, MAP3K9, KALRN, KCNJ15, SMPD3, SIK2, GUCY1A1, KCNJ13, RPS6KA2, DCP2, GRIN2B, OBSCN, RPS6KA5, MAP3K5, NUDT15, MAPK14, STK36, TAF1, ACVR1B, MAP2K5, ADPGK, PAK3, PPM1B, NT5DC3,
EPHX2, MAP3K3, CLDN19, FMO2, FLAD1, WNK4, KCNJ14, LATS2, ATP2B1, RPS6KA4, NEK8, SMPD2, ENOPH1, ITPA, ACVR2A, ACVR2B, INPP1, IRAK3, ELN, FIGNL1, NUDT11, POMT2, PTEN, RPS6KA6, PGS1,
ATP2B2, DAPK3, NEK3, CHPT1, TSSK4, ABL1, SUPV3L1, ITPK1, ATP1A2, HAS2, NME2, KCNJ1, PAK1, NUDT10, PFKL, ALPP, ATP2B3, STK38L, ADCY5, CADM4, NME1, PPP1R8, SLC41A2, MAP3K1, ACSM4,
HELB, PRPS1, STK32B, POLK, KCNJ16, MAP2K7, POLH, KCNJ5, PDXK, STK11, ERI1, NEK11, NUDT8, GRIN2D, RYR2, POLB, RNASEL, GUCY1A2, ATP2B4, DAPK2, CDC42BPB, PDE5A, ILKAP, PDE4D, MAPK7,
TSSK3, ADCY7, PSPH, PGLS, BPNT1, MAT1A, CDIPT, PPA1, ERN2, MAPK6, ALPI, NUDT14, ENTPD2, KCNJ10, CDK11A, HASPIN, IDH2, IDH1, ACSM6, DYRK4, IDH3B, FHIT, WNK2, CASK, KCNJ2,
HAS3, NEK7, IDI1, ME1, RPS6KA1, CERK, ERCC2, KCNJ9, GUCY1B2, MTHFD2L, ADCY6, EXOC2, SRPK1, EYA4, IMPA1, MINK1, CLDN16, MAP3K15, ADCY3, MKNK1, PSTK, BRSK2, STK26, TESK1, NEK4,
MAP4K3, GRIN2C, MAP4K5, MTHFS, TGFBR2, IMPA2, PDE8A, MKNK2, CLYBL, SNRK, ATP1A4, DNASE1L3, TOP1MT, MAST2, MAP3K4, ANTXR2, PGM2, RPS6KA3, MAPK10, ENTPD4, CREB1, IRAK4, WEE1, NT5C3A, HPSE,
SRPK2, CDK8, ACSM3, ALPL, PHOSPHO2, ACVRL1, TSSK2, MAPK11, ATP2A1, EME1, ACSL6, HACL2, SRXN1, MRS2, MYLK3, KCNJ4, MAP4K2, IRAK1, FOXK2, DUT, EGF, BMPR1B, TNNI3K, ARSA, GRIN1,
MAP3K21, EYA2, NUDT17, NUDT9, NANP, TKT, WNK1, NEK1, PIK3C2B, MAP3K13, STK25, TTN, SERGEF, GPHN, SIK3, ATP1B1, PINK1, WNK3, POLG, ADK, ENTPD5, NLK, RHOU, GIMAP4, ADSS1,
ENO3, ERN1, ATP1A1, FAHD1, NEK10, KCNIP3, MAT2A, DYRK3, IDH3G, SELENOI, MTHFD2, TKTL1, NUDT16, FAHD2A, ACVR1, ME2, KCNJ8, PPTC7, GUCY1B1, POLR2A, ACSL3, ENO1, CMPK1, MAPK9, MARK1,
RNASEH2A, AURKB, ENTPD1, PRKAA1, B4GALT6, ALPG, TREX2, CDC42BPA, SPHK1, C1GALT1, ADCY2, TREX1, PKLR, PPAT, TRPM7, STK32A, PKM, BMPR1A, MAP4K4, CDK11B, ENOSF1, ENTPD6, KCNJ6, GDE1, HPRT1,
MDP1, IDH3A, G3BP1, ACSM5, LAP3, NIM1K, ATP1B4, PRPS2, ADCY9, STK3, MAP3K2, APEX1, POLR2B, TLK2, BMPR2, TLK1, NUDT4, ACSM2A, POMT1, PPM1M, CLPP, ACSM2B, ATP1B2, ENO2, NSF,
ADPRS, GAL3ST3, MAPK3, SMPD4, NME2P1, NEK9, CDS1, POLM, ACSL1, UBLCP1, PFKM, MAST1, ATP1A3, PPM1K, B3GALNT1, TAOK2, PPM1A, STK38, ATP2A2, ACSL5, NT5M, EYA3, WRN, PIK3C2A, CNOT6,
PDP2, PDXP, MAPK13, PPA2, TRNT1, TSSK1B, FAHD2B, NT5C1B, DNTT, ABL2, ATP2C1, MAPK8, TESK2, NEK6, LRRK1, RYR1, ACVR1C, TKTL2, KCNJ12, POLI, MAST4, MAP3K7, BLM, NEK2, PDPR,
NEK5, MYLK, PPEF1, COMT, PRUNE1, RAG1, RYR3, NUAK2, TRPM6, RNASEH1, PPM1E, MAP3K11, KCNJ11, DMPK, NME4, DNASE1, SPHK2, FDFT1, MUS81, ADCY10, KCNJ3, NME7, SLC41A1, ATP2C2, AMHR2,
MAP3K20, LATS1, STK32C, NUAK1, NMNAT1, PGM3, PRPS1L1, PPM1G, NOX5, PHOSPHO1, PPP2CA, PRKCQ, NUDT18, MAPK4, TTBK1, OXSR1, ENDOG, NT5C, CHEK2, MAP3K12, MAP4K1, SIK1, ACSL4, ADCY4, IDI2,
H6PD, ERCC4, TNK2, DYRK2, MAP3K10, PRKAA2, MAP3K8, GRIN3A, STK4, PGM1, MAP3K6, FXYD2, PGM5
